# abnormal circulating antidiuretic hormone level

Organism: Mus musculus
Source: Mouse Genome Informatics, Mammalian Phenotype annotations of single-gene genotypes

deviation from the normal concentration of the peptide hormone in the blood that is normally released by the neurohypophysis to control water metabolism and balance by regulating water loss; it also contracts smooth muscle

Genes whose perturbation gives this phenotype (2):
- Sct (secretin): Sct<tm1.1Bkcc>/Sct<tm1.1Bkcc> PMID:20739612
- Sctr (secretin receptor): Sctr<tm1Bkcc>/Sctr<tm1Bkcc> PMID:20739612

Further genes annotated to more specific terms (7):
Agt Nos2 Vav3 Trpv4 Grn Vav2 Bbs10

Identifier: MP:0005609
Synonyms: abnormal circulating level of ADH; abnormal circulating level of antidiuretic hormone; abnormal circulating level of AVP; abnormal circulating level of vasopressin
Parent terms: is a abnormal circulating hormone level
Child terms with annotated genes: increased circulating antidiuretic hormone level (6); decreased circulating antidiuretic hormone level (1)
